Phenotype: abnormal ventral interneuron morphology
Species: Mus musculus
Database: Mouse Genome Informatics, Mammalian Phenotype annotations of single-gene genotypes
Description: any structural anomaly spinal cord interneurons that arise from the ventral pool of progenitor cells, are mostly found in the ventral cord and are grossly associated with motor function
Identifier: MP:0021101
Synonyms: abnormal V interneuron morphology
Parent terms: is a abnormal spinal cord interneuron morphology
Child terms with annotated genes: abnormal ventral interneuron 0 morphology (5); abnormal ventral interneuron 1 morphology (4); abnormal ventral interneuron 2 morphology (9); abnormal ventral interneuron 3 morphology (10)

Genes whose perturbation gives this phenotype (4):
- Pak4 (p21 (RAC1) activated kinase 4): Pak4<tm1Amin>/Pak4<tm1Amin> PMID:14517283
- Zc4h2 (zinc finger, C4H2 domain containing): Zc4h2<em1.1Yqd>/Zc4h2<em1.1Yqd> PMID:31336385
- Rnf220 (ring finger protein 220): Rnf220<em1Chek>/Rnf220<em1Chek> PMID:30177510
- Pax6 (paired box 6): Pax6<tm1Pgr>/Pax6<tm1Pgr> PMID:16525473

Further genes annotated to more specific terms (14):
- Ascl1 (achaete-scute family bHLH transcription factor 1)
- Dbx1 (developing brain homeobox 1)
- Evx1 (even-skipped homeobox 1)
- Fuz (fuzzy planar cell polarity protein)
- Gli2 (GLI-Kruppel family member GLI2)
- Hhat (hedgehog acyltransferase)
- Ift122 (intraflagellar transport 122)
- Intu (inturned planar cell polarity protein)
- Mbd4 (methyl-CpG binding domain protein 4)
- Neurog2 (neurogenin 2)
- Nkx6-1 (NK6 homeobox 1)
- Olig2 (oligodendrocyte transcription factor 2)
- Shh (sonic hedgehog signaling molecule)
- Vsx2 (visual system homeobox 2)
